oxaloacetate metabolic process
Dictyostelium discoideum, Gene Ontology annotations

The chemical reactions and pathways involving oxaloacetate, the anion of oxobutanedioic acid, an important intermediate in metabolism, especially as a component of the TCA cycle.

Identifier: GO:0006107
Synonyms: oxaloacetate metabolism
Parent terms: is a dicarboxylic acid metabolic process
Aspect: biological process
Evidence codes: IBA biological aspect of ancestor; IEA electronic annotation

Genes annotated directly (1):
- fahd2 (Fumarylacetoacetate hydrolase domain-containing protein): involved in, IEA

Genes annotated directly: involved in, IBA (7):
- DDB_G0287723 (hypothetical protein)
- clybl (citrate lyase subunit beta-like protein)
- mdhB (malate dehydrogenase)
- nit2 (nitrilase 2)
- mdhA (malate dehydrogenase)
- mdhC (malate dehydrogenase)
- DDB_G0271904 (phosphoenolpyruvate carboxykinase)
